regulation of gluconeogenesis
Xenopus tropicalis, Gene Ontology annotations

Any process that modulates the frequency, rate or extent of gluconeogenesis, the formation of glucose from noncarbohydrate precursors, such as pyruvate, amino acids and glycerol.

Identifier: GO:0006111
Parent terms: is a regulation of glucose metabolic process; is a regulation of carbohydrate biosynthetic process
Regulates: regulates gluconeogenesis
Child terms with annotated genes: negative regulation of gluconeogenesis (2); positive regulation of gluconeogenesis (6)
Aspect: biological process
Evidence codes: IBA biological aspect of ancestor; IEA electronic annotation

Genes annotated directly (4):
- akr1a1 (aldo-keto reductase family 1, member A1 (aldehyde reductase)): acts upstream of or within, IEA
- gnmt (glycine N-methyltransferase): involved in, IBA
- tcf7l2 (transcription factor 7 like 2): involved in, IBA
- tmem240 (transmembrane protein 240): acts upstream of or within, IEA

Further genes annotated to more specific terms (8):
- c1qtnf12 (C1q and TNF related 12)
- ctdspl2 (CTD small phosphatase like 2)
- foxo1 (forkhead box O1)
- gcg (glucagon)
- gid4 (GID complex subunit 4 homolog)
- prkag1 (protein kinase, AMP-activated, gamma 1 non-catalytic subunit)
- prkag2 (protein kinase, AMP-activated, gamma 2 non-catalytic subunit)
- prkag3 (protein kinase, AMP-activated, gamma 3 non-catalytic subunit)
